# regulation of zinc ion transport

Organism: Homo sapiens
Source: Gene Ontology annotations
Aspect: biological process
Evidence codes: IDA direct assay

Any process that modulates the frequency, rate or extent of the directed movement of zinc ions (Zn2+) into, out of or within a cell, or between cells, by means of some agent such as a transporter or pore.

Genes annotated directly (1):
- SLC30A6 (solute carrier family 30 member 6): involved in, IDA PMID:19366695

Further genes annotated to more specific terms (1):
- SLC30A1 (solute carrier family 30 member 1)

Identifier: GO:0071579
Parent terms: is a regulation of metal ion transport
Regulates: regulates zinc ion transport
Child terms with annotated genes: regulation of zinc ion transmembrane transport (1); negative regulation of zinc ion transport (1)
